Organism: Mus musculus
Source: MSigDB 2026.2.Mm, Mammalian Phenotype Ontology

Members (112):
- Ankfn1 (ankyrin-repeat and fibronectin type III domain containing 1)
- Ap1g1 (adaptor protein complex AP-1, gamma 1 subunit)
- Ap3d1 (adaptor-related protein complex 3, delta 1 subunit)
- Atf2 (activating transcription factor 2)
- Atg4b (autophagy related 4B, cysteine peptidase)
- Atp2b1 (ATPase, Ca++ transporting, plasma membrane 1)
- Atp2b2 (ATPase, Ca++ transporting, plasma membrane 2)
- Atp6v0a4 (ATPase, H+ transporting, lysosomal V0 subunit A4)
- Atp6v1b1 (ATPase, H+ transporting, lysosomal V1 subunit B1)
- Bdnf (brain derived neurotrophic factor)
- Bloc1s4 (biogenesis of lysosomal organelles complex-1, subunit 4, cappuccino)
- Bloc1s5 (biogenesis of lysosomal organelles complex-1, subunit 5, muted)
- Bloc1s6 (biogenesis of lysosomal organelles complex-1, subunit 6, pallidin)
- Cachd1 (cache domain containing 1)
- Cacnb4 (calcium channel, voltage-dependent, beta 4 subunit)
- Cacng2 (calcium channel, voltage-dependent, gamma subunit 2)
- Cars2 (cysteinyl-tRNA synthetase 2, mitochondrial)
- Cdh23 (cadherin related 23 (otocadherin))
- Celsr1 (cadherin, EGF LAG seven-pass G-type receptor 1)
- Chd7 (chromodomain helicase DNA binding protein 7)
- Cimap1d (CIMAP1 family member D)
- Clic5 (chloride intracellular channel 5)
- Clrn1 (clarin 1)
- Col2a1 (collagen, type II, alpha 1)
- Cox10 (heme A:farnesyltransferase cytochrome c oxidase assembly factor 10)
- Cyba (cytochrome b-245, alpha polypeptide)
- Dnajb9 (DnaJ heat shock protein family (Hsp40) member B9)
- Drd3 (dopamine receptor D3)
- Dst (dystonin)
- Efnb2 (ephrin B2)
- Elmod1 (ELMO/CED-12 domain containing 1)
- Ephb2 (Eph receptor B2)
- Espn (espin)
- Eya1 (EYA transcriptional coactivator and phosphatase 1)
- Fgf3 (fibroblast growth factor 3)
- Fign (fidgetin)
- Foxi1 (forkhead box I1)
- Ftl1 (ferritin light polypeptide 1)
- Gfi1 (growth factor independent 1 transcription repressor)
- Grid2 (glutamate receptor, ionotropic, delta 2)
- Grxcr1 (glutaredoxin, cysteine rich 1)
- Hmx2 (H6 homeobox 2)
- Hpd (4-hydroxyphenylpyruvic acid dioxygenase)
- Jag1 (jagged 1)
- Kcne1 (potassium voltage-gated channel, Isk-related subfamily, member 1)
- Kcnq1 (potassium voltage-gated channel, subfamily Q, member 1)
- Lhfpl5 (lipoma HMGIC fusion partner-like 5)
- Lmx1a (LIM homeobox transcription factor 1 alpha)
- Lrig3 (leucine-rich repeats and immunoglobulin-like domains 3)
- Lrp6 (low density lipoprotein receptor-related protein 6)
- Mafb (MAF bZIP transcription factor B)
- Maoa (monoamine oxidase A)
- Mcoln3 (mucolipin 3)
- Mir96 (microRNA 96)
- Myo15a (myosin XVA)
- Myo6 (myosin VI)
- Myo7a (myosin VIIA)
- Nalf2 (NALCN channel auxiliary factor 2)
- Naxd (NAD(P)HX dehydratase)
- Ndufs4 (NADH:ubiquinone oxidoreductase core subunit S4)
- Neurod1 (neurogenic differentiation 1)
- Nisch (nischarin)
- Nox3 (NADPH oxidase 3)
- Noxo1 (NADPH oxidase organizer 1)
- Nptn (neuroplastin)
- Otc (ornithine transcarbamylase)
- Otog (otogelin)
- Otop1 (otopetrin 1)
- Otx1 (orthodenticle homeobox 1)
- Pcdh15 (protocadherin 15)
- Pcdh20 (protocadherin 20)
- Pex2 (peroxisomal biogenesis factor 2)
- Phex (phosphate regulating endopeptidase homolog, X-linked)
- Pjvk (pejvakin)
- Pou3f4 (POU domain, class 3, transcription factor 4)
- Pou4f3 (POU domain, class 4, transcription factor 3)
- Ppfia2 (protein tyrosine phosphatase, receptor type, f polypeptide (PTPRF), interacting protein (liprin), alpha 2)
- Psap (prosaposin)
- Pstk (phosphoseryl-tRNA kinase)
- Rbpjl (recombination signal binding protein for immunoglobulin kappa J region-like)
- S1pr2 (sphingosine-1-phosphate receptor 2)
- Scn1a (sodium channel, voltage-gated, type I, alpha)
- Scn8a (sodium channel, voltage-gated, type VIII, alpha)
- Sele (selectin, endothelial cell)
- Selp (selectin, platelet)
- Serpinb12 (serine (or cysteine) peptidase inhibitor, clade B (ovalbumin), member 12)
- Sipa1 (signal-induced proliferation associated gene 1)
- Six1 (sine oculis-related homeobox 1)
- Slc12a2 (solute carrier family 12, member 2)
- Slc25a13 (solute carrier family 25 (mitochondrial carrier, adenine nucleotide translocator), member 13)
- Slc26a4 (solute carrier family 26, member 4)
- Sox2 (SRY (sex determining region Y)-box 2)
- Sptbn4 (spectrin beta, non-erythrocytic 4)
- Srrm4 (serine/arginine repetitive matrix 4)
- Tbx1 (T-box 1)
- Tbx10 (T-box 10)
- Timm8a2 (translocase of inner mitochondrial membrane 8A2)
- Tmc1 (transmembrane channel-like gene family 1)
- Tmie (transmembrane inner ear)
- Tomt (transmembrane O-methyltransferase)
- Trim44 (tripartite motif-containing 44)
- Ttpa (tocopherol (alpha) transfer protein)
- Ubald1 (UBA-like domain containing 1)
- Ugt8a (UDP galactosyltransferase 8A)
- Unc5c (unc-5 netrin receptor C)
- Ush1c (USH1 protein network component harmonin)
- Ush1g (USH1 protein network component sans)
- Vac14 (Vac14 homolog (S. cerevisiae))
- Vangl2 (VANGL planar cell polarity 2)
- Wfs1 (wolframin ER transmembrane glycoprotein)
- Whrn (whirlin)
- Zeb1 (zinc finger E-box binding homeobox 1)

Gene list: MP_ABNORMAL_HEAD_MOVEMENTS
any anomaly in the motion of the portion of the body containing the brain and organs of sight, hearing, taste, and smell
Exact source: MP:0000436
